# Natural killer (NK) cells, Heart

Organism: Mus musculus
Source: singleCellBase
Tissue: Heart

Markers, PMID 29545365 (4):
- Klra8 (killer cell lectin-like receptor, subfamily A, member 8)
- Klrb1c (killer cell lectin-like receptor subfamily B member 1C)
- Klrc1 (killer cell lectin-like receptor subfamily C, member 1)
- Ncr1 (natural cytotoxicity triggering receptor 1)

Markers, PMID 30912746 (2):
Ccl5 Klrk1

Markers, PMID 30943771 (4):
- Ptprc (protein tyrosine phosphatase receptor type C)
- Gzmb (granzyme B)
- Klrb1c (killer cell lectin-like receptor subfamily B member 1C)
- Gzma (granzyme A)

Markers, PMID 31732166 (2):
Klrg1 Klrb1c

Markers, PMID 31732166 (2):
Klrg1 Klrb1c

Markers, PMID 32431172 (3):
- Gzma (granzyme A)
- Ifng (interferon gamma)
- Ncr1 (natural cytotoxicity triggering receptor 1)

Markers, PMID 32689904 (7):
Gzmb, Klra3, Fasl, Ncr1, Gzma, Klrb1c, Fcer1g

Markers, PMID 32917889 (5):
Cd3d Cd3g Nkg7 Thy1 Trbc2

Subtypes: T cells/Natural killer (NK) cells
Papers: Single-Cell RNA-Seq Reveals the Transcriptional Landscape and Heterogeneity of Aortic Macrophages in Murine Atherosclerosis | Single-cell expression profiling reveals dynamic flux of cardiac stromal, vascular and immune cells in health and injury | Adventitial Cell Atlas of wt (Wild Type) and ApoE (Apolipoprotein E)-Deficient Mouse Defined by Single-Cell RNA Sequencing | Tissue-specific macrophage responses to remote injury impact the outcome of subsequent local immune challenge | Single-Cell RNA Sequencing to Dissect the Immunological Network of Autoimmune Myocarditis
